# inositol hexakisphosphate 3-phosphatase activity

Organism: Dictyostelium discoideum
Source: Gene Ontology annotations
Aspect: molecular function
Evidence codes: IEA electronic annotation; ISS sequence or structural similarity

Catalysis of the reaction: myo-inositol hexakisphosphate + H2O = D-myo-inositol 1,2,4,5,6-pentakisphosphate + phosphate.

Genes annotated directly (1):
- mipp1 (multiple inositol polyphosphate phosphatase): enables, ISS; IEA

Identifier: GO:0016158
Synonyms: 3-phytase activity; myo-inositol-hexaphosphate 3-phosphohydrolase activity; phytate 3-phosphatase activity
Parent terms: is a inositol hexakisphosphate phosphatase activity
